MP_ABNORMAL_LUNG_VASCULATURE_MORPHOLOGY
Mus musculus, MSigDB 2026.2.Mm, Mammalian Phenotype Ontology

any structural anomaly of the blood vessels of the lung

Exact source: MP:0004007

Members (78):
Abca12, Abca3, Ace2, Ada, Adam17, Adipoq, Adora2a, Aggf1, Bag5, Bmpr2, Cav1, Cavin1, Cavin2, Creb1, Dhcr7, Dnm1l, Dync2h1, Epas1, Epha3, Errfi1, Fbn1, Fendrr, Fgf18, Foxf1, Foxm1,
Fras1, Fuz, Gata4, Gbe1, Git1, Gucy1a1, Gys1, Hey2, Lfng, Lpl, Mapk8ip3, Mecom, Mgp, Morf4l1, Nkx2-1, Nol3, Nos3, Npas3, Npc1, Npc2, Pdlim7, Pecam1, Pikfyve, Plvap, Plxnd1,
Pnpla2, Prrx1, Ptger4, Rap1gds1, Rarb, Rspo2, Runx2, S100a1, Sftpc, Shh, Slc2a10, Slit3, Smad9, Tcf21, Tfap2b, Tgfb3, Thbs1, Tmem132a, Tmem38b, Tnni3, Tomm5, Trip11, Vegfa, Vip, Wfdc2,
Wnt2, Wnt7b, Wwtr1
